Organism: Saccharomyces cerevisiae
Source: YeastEnrichr library GO Molecular Function 2018
Set type: genes annotated to a Gene Ontology molecular function

Genes (23):
RET1, RPA12, RPA135, RPA190, RPA43, RPB10, RPB11, RPB2, RPB3, RPB4, RPB5, RPB7, RPB8, RPB9, RPC10, RPC11, RPC19, RPC25, RPC40, RPO21, RPO26, RPO31, RPO41

Gene list: 5'-3' RNA polymerase activity (GO:0034062)
